# GTP cyclohydrolase II activity

Organism: Candida tropicalis MYA-3404
Source: Gene Ontology annotations
Aspect: molecular function
Evidence codes: IEA electronic annotation

Catalysis of the reaction: GTP + 4 H2O = 2,5-diamino-6-hydroxy-4-(5-phosphoribosylamino)-pyrimidine + formate + 3 H+ + 2 phosphate.

Genes annotated directly (1):
- RIB1 (GTP cyclohydrolase II): enables, IEA

Identifier: GO:0003935
Parent terms: is a GTP cyclohydrolase activity
